# positive regulation of axon guidance

Organism: Homo sapiens
Source: Harmonizome dataset GO Biological Process Annotations
Set type: biological process
Association: gene-biological process associations from curated gene annotations
Measurement: association by literature curation

Any process that activates or increases the frequency, rate or extent of axon guidance. (Gene Ontology, GO_1902669)

Genes (7):
- BMPR2 (bone morphogenetic protein receptor type 2)
- DSCAM (DS cell adhesion molecule)
- NRP1 (neuropilin 1)
- SEMA5A (semaphorin 5A)
- CXCL12 (C-X-C motif chemokine ligand 12)
- MEGF8 (multiple EGF like domains 8)
- VEGFA (vascular endothelial growth factor A)

Link: http://amigo.geneontology.org/amigo/term/GO:1902669
